Organism: Mus musculus
Source: miEAA, GO Annotations indirect mature

microRNAs (5):
- mmu-miR-1a-3p
- mmu-miR-210-3p
- mmu-miR-133a-3p
- mmu-miR-30e-5p
- mmu-miR-709

microRNA set: secondary active sulfate transmembrane transporter activity (GO:0008271)
